microRNA set: Sestd1
Species: Mus musculus
Database: miEAA, miRTarBase mature

microRNAs (6):
mmu-miR-149-5p, mmu-miR-223-3p, mmu-miR-26a-5p, mmu-miR-340-5p, mmu-miR-425-5p, mmu-miR-9-5p
